proximal portion of axoneme
Bos taurus, Gene Ontology annotations

The portion of the axoneme that is close to the base of the cilium.

Identifier: GO:0120134
Synonyms: proximal part of axoneme
Parent terms: is a cellular anatomical structure; part of axoneme
Aspect: cellular component
Evidence codes: IEA electronic annotation

Genes annotated directly (1):
- DNAH11 (dynein axonemal heavy chain 11): located in, IEA
